Organism: Homo sapiens
Source: Harmonizome dataset InterPro Predicted Protein Domain Annotations
Set type: protein domain
Association: protein-protein domain associations by sequence similarity to domain signatures
Measurement: association by computational motif search

Genes (10):
- NOSTRIN (nitric oxide synthase trafficking)
- PKN1 (protein kinase N1)
- PKN2 (protein kinase N2)
- PKN3 (protein kinase N3)
- RHPN1 (rhophilin Rho GTPase binding protein 1)
- RHPN2 (rhophilin Rho GTPase binding protein 2)
- ROCK1 (Rho associated coiled-coil containing protein kinase 1)
- ROCK2 (Rho associated coiled-coil containing protein kinase 2)
- RTKN (rhotekin)
- RTKN2 (rhotekin 2)

Gene set: HR1 rho-binding repeat
Link: https://www.ebi.ac.uk/interpro/entry/IPR011072
